Organism: Candida albicans SC5314
Source: Gene Ontology annotations
Aspect: molecular function
Evidence codes: IEA electronic annotation

Genes annotated directly (1):
- PDX3 (pyridoxamine-phosphate oxidase): enables, IEA

Further genes annotated to more specific terms (10):
AMO1, AMO2, DAO1, DAO2, GCV1, GCV2, GDH2, GDH3, GLT1, IFG3

GO term: oxidoreductase activity, acting on the CH-NH2 group of donors
Catalysis of an oxidation-reduction (redox) reaction in which a CH-NH2 group acts as a hydrogen or electron donor and reduces a hydrogen or electron acceptor.
Identifier: GO:0016638
Parent terms: is a oxidoreductase activity
Child terms with annotated genes: glutamate synthase activity (1); oxidoreductase activity, acting on the CH-NH2 group of donors, NAD or NADP as acceptor (3); oxidoreductase activity, acting on the CH-NH2 group of donors, oxygen as acceptor (6); oxidoreductase activity, acting on the CH-NH2 group of donors, disulfide as acceptor (2)
